Transcription factor: WDHD1 (WD repeat and HMG-box DNA binding protein 1)
Species: Homo sapiens
Database: TransmiR v3, ChIP-seq

Level 1: binding at a predicted promoter (1):
hsa-mir-12136
